HIST1H2BD
Homo sapiens, miEAA, miRTarBase mature

microRNAs (112):
hsa-let-7a-5p hsa-let-7b-5p hsa-let-7c-5p hsa-let-7d-5p hsa-let-7e-5p hsa-let-7f-5p hsa-let-7g-5p hsa-let-7i-5p hsa-miR-106a-5p hsa-miR-106b-5p hsa-miR-1273h-5p hsa-miR-1287-5p hsa-miR-1292-3p hsa-miR-1306-3p hsa-miR-149-3p hsa-miR-17-5p hsa-miR-196a-5p hsa-miR-196b-5p hsa-miR-2054 hsa-miR-20a-5p hsa-miR-20b-5p hsa-miR-2115-5p hsa-miR-27b-5p hsa-miR-296-3p hsa-miR-30b-3p
hsa-miR-3135b hsa-miR-3140-3p hsa-miR-3192-5p hsa-miR-3609 hsa-miR-3689a-3p hsa-miR-3689b-3p hsa-miR-3689c hsa-miR-377-5p hsa-miR-378a-3p hsa-miR-3909 hsa-miR-3927-3p hsa-miR-3935 hsa-miR-3978 hsa-miR-4264 hsa-miR-4282 hsa-miR-4451 hsa-miR-4458 hsa-miR-4500 hsa-miR-455-3p hsa-miR-4639-3p hsa-miR-4698 hsa-miR-4728-5p hsa-miR-4763-5p hsa-miR-4796-3p hsa-miR-4797-3p
hsa-miR-490-3p hsa-miR-516a-3p hsa-miR-516b-3p hsa-miR-519d-3p hsa-miR-526b-3p hsa-miR-548a-5p hsa-miR-548ab hsa-miR-548ad-5p hsa-miR-548ae-5p hsa-miR-548ah-5p hsa-miR-548ak hsa-miR-548am-5p hsa-miR-548ap-5p hsa-miR-548aq-5p hsa-miR-548ar-5p hsa-miR-548as-5p hsa-miR-548au-5p hsa-miR-548ay-5p hsa-miR-548b-5p hsa-miR-548bb-5p hsa-miR-548c-5p hsa-miR-548d-5p hsa-miR-548h-5p hsa-miR-548i hsa-miR-548j-5p
hsa-miR-548o-5p hsa-miR-548w hsa-miR-548y hsa-miR-556-5p hsa-miR-559 hsa-miR-5691 hsa-miR-576-3p hsa-miR-6086 hsa-miR-615-3p hsa-miR-622 hsa-miR-627-3p hsa-miR-6508-5p hsa-miR-652-3p hsa-miR-670-3p hsa-miR-676-5p hsa-miR-6779-5p hsa-miR-6780a-3p hsa-miR-6780a-5p hsa-miR-6785-5p hsa-miR-6794-3p hsa-miR-6799-5p hsa-miR-6805-3p hsa-miR-6831-5p hsa-miR-6850-3p hsa-miR-6852-3p
hsa-miR-6883-5p hsa-miR-6894-3p hsa-miR-7106-5p hsa-miR-7162-5p hsa-miR-744-5p hsa-miR-7851-3p hsa-miR-8063 hsa-miR-8067 hsa-miR-8078 hsa-miR-875-3p hsa-miR-93-5p hsa-miR-98-5p
